acrokeratosis verruciformis
Xenopus tropicalis, Alliance of Genome Resources disease annotations

A keratosis that has material basis in mutations in the ATP2A2 gene.

Identifier: DOID:0050606
Synonyms: acrokeratosis verruciformis of Hopf; AKV; Hopf acrokeratosis verruciformis; Hopf disease
Parent terms: is a autosomal dominant disease; is a keratosis
Evidence codes: IEA electronic annotation

Associated genes (1):
- atp2a2 (ATPase, Ca++ transporting, cardiac muscle, slow twitch 2): implicated via orthology, IEA based on ATP2A2 (Hsa)
